GO term: endosome to lysosome transport
Species: Drosophila melanogaster
Database: Gene Ontology annotations
Description: The directed movement of substances from endosomes to lysosomes.
Identifier: GO:0008333
Parent terms: is a lysosomal transport; is a vesicle-mediated transport
Child terms with annotated genes: endosome to lysosome transport via multivesicular body sorting pathway (5); neurotransmitter receptor transport, postsynaptic endosome to lysosome (1)
Aspect: biological process
Evidence codes: IBA biological aspect of ancestor; IGI genetic interaction; IMP mutant phenotype; ISS sequence or structural similarity; TAS traceable author statement

Genes annotated directly (10):
- car (carnation): involved in, TAS PMID:10751143; TAS PMID:12667755; IMP PMID:19158398
- dor (deep orange): involved in, TAS PMID:10751143; TAS PMID:11697879; IMP PMID:25422373; IBA
- ema (endosomal maturation defective): involved in, IMP PMID:20194640
- fab1 (fab1 kinase): involved in, IMP PMID:16837550
- Rab7 (Rab7): involved in, IGI with dpp PMID:11136982; TAS PMID:11136982; IMP PMID:19000840; IBA
- rush (rush hour): involved in, IMP PMID:22160599; IBA
- Snx16 (Sorting nexin 16): involved in, IBA
- spin (spinster): involved in, IMP PMID:15998804
- Vamp7 (Vesicle-associated membrane protein 7): involved in, IBA; ISS PMID:15544955
- Vps16A (Vacuolar protein sorting 16A): involved in, IMP PMID:16046475

Further genes annotated to more specific terms (4):
- Mvb12 (Multivesicular body subunit 12)
- Mon1 (Monensin sensitivity 1)
- Ccz1 (Caffeine, calcium, zinc sensitivity 1)
- g (garnet)
